Vampyriscus nymphaeus: curated Gene Ontology annotations
Source: UniProt-GOA
Evidence codes: ISS sequence or structural similarity

NADH dehydrogenase (ubiquinone) activity (molecular function, GO:0008137)
- MT-ND4L (NADH-ubiquinone oxidoreductase chain 4L): enables, ISS

mitochondrial inner membrane (cellular component, GO:0005743)
- MT-ND4L: located in, ISS

respiratory chain complex I (cellular component, GO:0045271)
- MT-ND4L: part of, ISS
